RAB11A (Homo sapiens): relations recorded in curated interaction databases (part 1 of 2)

RAB11A interacts with AAR2 (BioGRID) [PMID 28515276]; AATF (BioGRID) [PMID 35271311]; ABCB1 (BioGRID) [PMID 34079125, 35271311]; ABCC1 (BioGRID) [PMID 34079125]; ABCD3 (BioGRID) [PMID 34079125]; ABCF3 (BioGRID) [PMID 37232246]; ACACB (BioGRID) [PMID 37232246]; ACBD3 (BioGRID) [PMID 34079125, 37232246]; ACE2 (BioGRID) [PMID 34709727, 36584595]; ACSL3 (BioGRID) [PMID 34079125]; ACTB (BioGRID) [PMID 31536960]; ACTR10 (BioGRID) [PMID 34079125]; ACTR1B (IntAct/BioGRID) [PMID 29568061]; ADAM19 (BioGRID) [PMID 37232246]; ADAM9 (BioGRID) [PMID 37232246]; ADCY9 (BioGRID) [PMID 34079125]; ADD3 (BioGRID) [PMID 34079125]; ADSS2 (BioGRID) [PMID 27684187]; AFG3L2 (BioGRID) [PMID 34079125]; AFTPH (BioGRID) [PMID 34079125, 37232246]; AGFG1 (BioGRID) [PMID 34079125, 37232246]; AGR2 (BioGRID) [PMID 30575818]; AGTR1 (BioGRID) [PMID 20943774]; AHNAK2 (BioGRID) [PMID 34079125]; AHSG (IntAct/BioGRID) [PMID 29568061].
RAB11A interacts with AKAP1 (BioGRID) [PMID 34079125, 37232246]; AKAP10 (BioGRID) [PMID 34079125, 37232246]; AKAP12 (BioGRID) [PMID 34079125, 37232246]; AKAP5 (BioGRID) [PMID 34079125]; ALDH3A2 (BioGRID) [PMID 34079125, 37232246]; ANKLE2 (BioGRID) [PMID 34079125]; ANKRD26 (BioGRID) [PMID 34079125]; ANO6 (BioGRID) [PMID 34079125]; ANTXR1 (BioGRID) [PMID 37232246]; ANTXR2 (BioGRID) [PMID 37232246]; ANXA1 (BioGRID) [PMID 37232246]; ANXA2 (BioGRID) [PMID 37232246]; AP1B1 (BioGRID) [PMID 34079125]; AP4E1 (BioGRID) [PMID 34079125]; APBB1 (BioGRID) [PMID 34079125]; APBB2 (BioGRID) [PMID 34079125, 37232246]; APP (IntAct) [PMID 30664241]; APPL2 (BioGRID) [PMID 34079125, 37232246]; ARAF (BioGRID) [PMID 34079125]; ARF1 (BioGRID) [PMID 26344197, 34079125]; ARF4 (IntAct/DIP/BioGRID) [PMID 26258637, 29568061]; ARF5 (IntAct/DIP/BioGRID) [PMID 17030804, 34079125]; ARF6 (BioGRID) [PMID 17030804]; ARFGAP1 (BioGRID) [PMID 37232246]; ARFGAP3 (BioGRID) [PMID 34079125, 37232246].
RAB11A interacts with ARFGEF1 (BioGRID) [PMID 34079125, 37232246]; ARFGEF2 (BioGRID) [PMID 34079125]; ARFIP1 (BioGRID) [PMID 34079125, 37232246]; ARFIP2 (BioGRID) [PMID 37232246]; ARHGAP1 (BioGRID) [PMID 34079125, 37232246]; ARHGAP18 (BioGRID) [PMID 37232246]; ARHGDIA (BioGRID) [PMID 26344197, 37232246]; ARHGDIB (BioGRID) [PMID 37232246]; ARHGEF10 (BioGRID) [PMID 34079125, 37232246]; ARL13B (BioGRID) [PMID 34079125, 37232246]; ASCL4 (IntAct) [PMID 32814053]; ASIC1 (BioGRID) [PMID 34079125]; ATF2 (IntAct/BioGRID) [PMID 22304920]; ATG16L1 (BioGRID) [PMID 27875067, 37689310]; ATG3 (BioGRID) [PMID 37232246]; ATP11B (BioGRID) [PMID 35271311]; ATP13A3 (BioGRID) [PMID 34079125]; ATP1A1 (BioGRID) [PMID 35271311]; ATP1B3 (BioGRID) [PMID 35271311]; ATP2B1 (BioGRID) [PMID 34079125]; ATP4A (BioGRID) [PMID 17255364]; ATP5F1A (BioGRID) [PMID 31536960]; ATP5F1C (IntAct/BioGRID) [PMID 29568061]; ATP5MG (BioGRID) [PMID 31536960]; ATP6AP2 (BioGRID) [PMID 26496610].
RAB11A interacts with ATP6V1B2 (BioGRID) [PMID 34079125]; ATP6V1G1 (BioGRID) [PMID 35271311]; ATP9A (BioGRID) [PMID 34079125]; AUP1 (BioGRID) [PMID 34079125]; B3GAT1 (BioGRID) [PMID 34079125]; BAG6 (BioGRID) [PMID 35271311]; BAIAP2L1 (BioGRID) [PMID 34079125]; BASP1 (BioGRID) [PMID 34079125]; BCAP31 (BioGRID) [PMID 31588230, 34079125]; BICD2 (BioGRID) [PMID 34079125, 37232246]; BIRC3 (BioGRID) [PMID 30948266]; BIRC6 (BioGRID) [PMID 31213539]; BLTP3A (BioGRID) [PMID 34079125]; BLTP3B (BioGRID) [PMID 34079125, 37232246]; BMI1 (IntAct) [PMID 34316702]; BNIP2 (BioGRID) [PMID 34079125, 37232246]; BRAF (BioGRID) [PMID 34079125]; BSG (BioGRID) [PMID 34079125, 34709727]; BZW1 (BioGRID) [PMID 35271311]; C7orf50 (IntAct/BioGRID) [PMID 29568061]; CACHD1 (BioGRID) [PMID 34079125]; CACNA2D1 (BioGRID) [PMID 22939629]; CALD1 (BioGRID) [PMID 37232246]; CALU (IntAct/BioGRID) [PMID 29568061]; CAMLG (BioGRID) [PMID 34079125].
RAB11A interacts with CAPG (BioGRID) [PMID 37232246]; CAPZB (BioGRID) [PMID 37232246]; CARM1 (IntAct/BioGRID) [PMID 28514442]; CARMIL1 (BioGRID) [PMID 34079125]; CAV1 (BioGRID) [PMID 34079125, 37232246]; CAVIN1 (BioGRID) [PMID 37232246]; CC2D1A (BioGRID) [PMID 34079125]; CCDC47 (BioGRID) [PMID 34079125, 37232246]; CCDC88A (BioGRID) [PMID 34079125, 37232246]; CD164 (IntAct) [PMID 17673908]; CD274 (BioGRID) [PMID 32941674]; CD44 (BioGRID) [PMID 37232246]; CD99 (BioGRID) [PMID 34079125]; CDC42 (BioGRID) [PMID 31536960, 37232246]; CDC42BPA (BioGRID) [PMID 34079125]; CDCA3 (BioGRID) [PMID 34079125]; CDK16 (BioGRID) [PMID 34079125]; CDK5RAP3 (BioGRID) [PMID 34079125]; CDKAL1 (BioGRID) [PMID 34079125, 37232246]; CDV3 (BioGRID) [PMID 37232246]; CEMIP2 (BioGRID) [PMID 34079125, 37232246]; CFTR (IntAct/BioGRID) [PMID 19398555, 21455491]; CHEK2 (IntAct/BioGRID) [PMID 26496610]; CHM (IntAct/BioGRID) [PMID 28514442, 33961781]; CHML (IntAct/BioGRID) [PMID 28514442, 29568061, 33961781, 34079125, 37232246].
RAB11A interacts with CHMP1B (IntAct/BioGRID/HPRD) [PMID 16730941]; CHMP2A (IntAct) [PMID 16730941]; CHMP3 (IntAct/BioGRID/HPRD) [PMID 16730941]; CHMP7 (BioGRID) [PMID 34079125]; CIP2A (BioGRID) [PMID 35271311]; CISD1 (BioGRID) [PMID 35271311]; CKAP4 (BioGRID) [PMID 34079125, 37232246]; CLCC1 (BioGRID) [PMID 34079125]; CLCN7 (BioGRID) [PMID 34079125]; CLEC16A (BioGRID) [PMID 34079125]; CLEC4D (BioGRID) [PMID 34709727]; CLEC4E (BioGRID) [PMID 34709727]; CLIC4 (BioGRID) [PMID 37232246]; CLINT1 (BioGRID) [PMID 34079125, 37232246]; CLTC (BioGRID) [PMID 26496610]; CNBP (IntAct/BioGRID) [PMID 29568061]; CNN2 (BioGRID) [PMID 37232246]; CNN3 (BioGRID) [PMID 37232246]; CNNM3 (BioGRID) [PMID 34079125]; CNP (BioGRID) [PMID 34079125]; COLEC12 (BioGRID) [PMID 34079125]; COPS5 (BioGRID) [PMID 31950832]; COQ8A (IntAct/BioGRID) [PMID 32707033]; CORO7 (BioGRID) [PMID 37232246]; CPD (BioGRID) [PMID 34079125].
RAB11A interacts with CPNE3 (BioGRID) [PMID 37232246]; CPNE8 (BioGRID) [PMID 34079125]; CPSF3 (BioGRID) [PMID 37232246]; CRACR2A (BioGRID) [PMID 34079125, 37232246]; CRIP2 (BioGRID) [PMID 37232246]; CRK (BioGRID) [PMID 37232246]; CRKL (BioGRID) [PMID 37232246]; CRYBG3 (BioGRID) [PMID 34079125]; CSNK1G3 (BioGRID) [PMID 34079125]; CSRP1 (BioGRID) [PMID 37232246]; CTBP1 (IntAct) [PMID 31041561]; CTNNB1 (BioGRID) [PMID 27684187]; CTNND1 (BioGRID) [PMID 34079125, 37232246]; CTSL (BioGRID) [PMID 34709727]; CTTN (BioGRID) [PMID 37232246]; CXADR (BioGRID) [PMID 34079125]; CYB5R3 (BioGRID) [PMID 31536960]; CYSTM1 (BioGRID) [PMID 22939629]; DAPK1 (BioGRID) [PMID 34079125]; DCBLD2 (BioGRID) [PMID 37232246]; DCTN2 (BioGRID) [PMID 34079125]; DCTN4 (IntAct/BioGRID) [PMID 29568061]; DCTN6 (BioGRID) [PMID 34079125, 37232246]; DDHD2 (BioGRID) [PMID 34079125]; DDX18 (IntAct/BioGRID) [PMID 29568061].
RAB11A interacts with DDX19A (IntAct/BioGRID) [PMID 29568061]; DDX27 (IntAct/BioGRID) [PMID 29568061]; DENND4A (BioGRID) [PMID 34079125]; DENND4C (BioGRID) [PMID 34079125, 37232246]; DENND5B (BioGRID) [PMID 34079125]; DENND6A (BioGRID) [PMID 34079125]; DEPDC1B (BioGRID) [PMID 34079125]; DHCR7 (BioGRID) [PMID 34079125]; DHX30 (IntAct/BioGRID) [PMID 29568061]; DIAPH2 (BioGRID) [PMID 34079125, 37232246]; DIAPH3 (BioGRID) [PMID 34079125]; DLD (IntAct/BioGRID) [PMID 29128334]; DLG1 (BioGRID) [PMID 34079125, 37232246]; DMXL1 (BioGRID) [PMID 34079125]; DMXL2 (BioGRID) [PMID 34079125]; DNAJC13 (BioGRID) [PMID 34079125, 37232246]; DNAJC5 (BioGRID) [PMID 33957083]; DNM1L (BioGRID) [PMID 37232246]; DNPEP (IntAct/BioGRID) [PMID 28514442, 33961781]; DOP1A (BioGRID) [PMID 34079125]; DOP1B (BioGRID) [PMID 34079125]; DSC2 (BioGRID) [PMID 34079125, 37232246]; DSG2 (BioGRID) [PMID 34079125, 37232246]; DST (BioGRID) [PMID 34079125]; DTNBP1 (IntAct/BioGRID) [PMID 17043677].
RAB11A interacts with DYNC1LI2 (BioGRID) [PMID 37232246]; E2F1 (BIND) [PMID 12808131]; ECE1 (BioGRID) [PMID 34079125, 37232246]; ECH1 (IntAct/BioGRID) [PMID 29568061]; EFHD2 (BioGRID) [PMID 37232246]; EFNB1 (BioGRID) [PMID 34079125, 37232246]; EFNB2 (BioGRID) [PMID 34079125]; EFR3A (BioGRID) [PMID 34079125]; EFR3B (BioGRID) [PMID 34079125]; EGFR (IntAct/BioGRID) [PMID 27569582, 37232246]; EHBP1 (BioGRID) [PMID 34079125, 37232246]; EHBP1L1 (BioGRID) [PMID 37232246]; EHD1 (IntAct/BioGRID) [PMID 26496610, 34079125, 37232246]; EHD4 (BioGRID) [PMID 37232246]; EIF2S1 (IntAct/BioGRID) [PMID 29568061]; EIF2S2 (IntAct/BioGRID) [PMID 29568061]; EIF3G (BioGRID) [PMID 37232246]; ELAVL1 (BioGRID) [PMID 19322201]; ELOVL5 (BioGRID) [PMID 34079125]; EMD (IntAct/BioGRID) [PMID 29568061, 34079125, 37232246]; EPB41 (BioGRID) [PMID 37232246]; EPB41L1 (BioGRID) [PMID 34079125]; EPB41L5 (BioGRID) [PMID 34079125]; EPHA2 (BioGRID) [PMID 34079125, 37232246]; EPHA8 (IntAct/BioGRID) [PMID 35384245].
RAB11A interacts with EPS15L1 (BioGRID) [PMID 37232246]; EPX (BioGRID) [PMID 33961781]; ERBIN (BioGRID) [PMID 37232246]; ESR1 (IntAct/BioGRID) [PMID 31527615]; ESYT1 (BioGRID) [PMID 34079125, 37232246]; ESYT2 (BioGRID) [PMID 34079125]; EVI5 (IntAct/DIP/BioGRID) [PMID 17229837, 26496610, 34079125, 35271311]; EVI5L (IntAct/BioGRID) [PMID 26496610, 34079125]; EXD2 (BioGRID) [PMID 34079125]; EXOC1 (BioGRID) [PMID 34079125]; EXOC2 (BioGRID) [PMID 34079125]; EXOC3 (BioGRID) [PMID 34079125, 37232246]; EXOC4 (BioGRID) [PMID 34079125, 37232246]; EXOC5 (BioGRID) [PMID 34079125, 37232246]; EXOC6 (BioGRID) [PMID 26553929, 34079125]; EXOC6B (BioGRID) [PMID 34079125]; EXOC7 (BioGRID) [PMID 34079125]; EZH2 (BioGRID) [PMID 36517590]; FAF2 (BioGRID) [PMID 34079125]; FAM131B (BioGRID) [PMID 34079125]; FAM135A (BioGRID) [PMID 34079125]; FAM83B (BioGRID) [PMID 34079125]; FAM91A1 (BioGRID) [PMID 34079125, 37232246]; FANCD2 (BioGRID) [PMID 31180492]; FCGRT (BioGRID) [PMID 34079125].
RAB11A interacts with FERMT2 (BioGRID) [PMID 34079125, 37232246]; FHIP1A (BioGRID) [PMID 34079125]; FHIP1B (IntAct) [PMID 34882091]; FHL1 (BioGRID) [PMID 37232246]; FLOT1 (BioGRID) [PMID 35271311]; FLOT2 (BioGRID) [PMID 34079125, 37232246]; FMNL1 (BioGRID) [PMID 37232246]; FN1 (BioGRID) [PMID 19738201]; FNBP1 (BioGRID) [PMID 34079125]; FNDC3A (BioGRID) [PMID 34079125]; FRS2 (BioGRID) [PMID 34079125, 37232246]; FTSJ1 (IntAct) [PMID 17353931]; FTSJ3 (IntAct/BioGRID) [PMID 29568061]; G6PD (BioGRID) [PMID 37232246]; GAB1 (BioGRID) [PMID 34079125]; GATA4 (BioGRID) [PMID 35182466]; GBF1 (BioGRID) [PMID 34079125]; GCC2 (BioGRID) [PMID 34079125]; GDI1 (IntAct/BioGRID) [PMID 28514442, 33961781, 35271311]; GDI2 (BioGRID/HPRD) [PMID 10512627, 34079125, 35271311]; GGA3 (BioGRID) [PMID 34079125]; GJD3 (BioGRID) [PMID 34079125]; GNA11 (BioGRID) [PMID 35271311]; GNAO1 (BioGRID) [PMID 35271311]; GNG5 (BioGRID) [PMID 35271311].
RAB11A interacts with GOLGA2 (BioGRID) [PMID 34079125]; GOLGA3 (BioGRID) [PMID 34079125]; GOLGA4 (BioGRID) [PMID 34079125]; GOLGA5 (BioGRID) [PMID 34079125, 37232246]; GOLGB1 (BioGRID) [PMID 34079125]; GOLM1 (IntAct) [PMID 27569582]; GOPC (BioGRID) [PMID 34079125]; GORASP2 (BioGRID) [PMID 34079125, 37232246]; GPR161 (BioGRID) [PMID 33961781]; GPR176 (BioGRID) [PMID 37232246]; GPRC5A (BioGRID) [PMID 34079125]; GPRC5C (BioGRID) [PMID 34079125, 35271311]; GPRIN1 (BioGRID) [PMID 37232246]; GRB2 (IntAct) [PMID 25814554]; GRIA1 (BioGRID) [PMID 18311135]; GRIA2 (BioGRID) [PMID 18311135]; GRIPAP1 (BioGRID) [PMID 34079125, 37232246]; GRPEL1 (IntAct/BioGRID) [PMID 29568061]; GSN (BioGRID) [PMID 37232246]; GTPBP2 (IntAct/BioGRID) [PMID 26496610]; GTPBP4 (IntAct/BioGRID) [PMID 29568061]; H3C1 (BioGRID) [PMID 37232246]; H3C10 (BioGRID) [PMID 37232246]; H3C11 (BioGRID) [PMID 37232246]; H3C12 (BioGRID) [PMID 37232246].
RAB11A interacts with H3C2 (BioGRID) [PMID 37232246]; H3C3 (BioGRID) [PMID 37232246]; H3C4 (BioGRID) [PMID 37232246]; H3C6 (BioGRID) [PMID 37232246]; H3C7 (BioGRID) [PMID 37232246]; H3C8 (BioGRID) [PMID 37232246]; HACE1 (BioGRID) [PMID 34079125]; HADHA (BioGRID) [PMID 31536960]; HAGH (IntAct/BioGRID) [PMID 29568061]; HAL (IntAct/BioGRID) [PMID 29568061]; HDAC4 (BioGRID) [PMID 27684187]; HEATR5A (BioGRID) [PMID 34079125]; HEATR5B (BioGRID) [PMID 34079125]; HEG1 (BioGRID) [PMID 34079125, 37232246]; HEXIM1 (BioGRID) [PMID 29845934]; HGS (IntAct) [PMID 16962593]; HK1 (BioGRID) [PMID 34079125]; HLA-A (BioGRID) [PMID 34079125]; HMGCL (BioGRID) [PMID 31536960]; HMOX2 (BioGRID) [PMID 34079125]; HNF4A (BIND) [PMID 14988562]; HOXB1 (IntAct) [PMID 23621612]; HSD17B10 (IntAct/BioGRID) [PMID 29128334]; HSD17B11 (BioGRID) [PMID 34079125]; HSD3B7 (BioGRID) [PMID 34079125].
RAB11A interacts with HSPA1A (IntAct/BioGRID) [PMID 29568061]; HSPA1B (BioGRID) [PMID 29568061]; HSPA1L (BioGRID) [PMID 22939629]; HSPA5 (BioGRID) [PMID 22939629, 36042349]; HSPA7 (BioGRID) [PMID 29568061]; HTT (IntAct/DIP/BioGRID) [PMID 25942483, 34079125]; HYOU1 (IntAct/BioGRID) [PMID 29568061]; ICAM1 (BioGRID) [PMID 31536960]; IDH2 (BioGRID) [PMID 31536960]; IFITM1 (BioGRID) [PMID 34709727]; IFNGR1 (BioGRID) [PMID 34079125, 37232246]; IGF1R (IntAct/BioGRID) [PMID 35384245]; IGF2R (BioGRID) [PMID 34079125, 37232246]; IKBKE (IntAct) [PMID 17353931]; IKBKG (BioGRID) [PMID 17030804, 26258637]; IL6ST (BioGRID) [PMID 37232246]; ILDR2 (BioGRID) [PMID 37232246]; ILF3 (BioGRID) [PMID 22939629]; INF2 (BioGRID) [PMID 34079125]; INPP5F (BioGRID) [PMID 34079125, 37232246]; IQCJ-SCHIP1 (BioGRID) [PMID 34079125, 37232246]; ISG15 (BioGRID) [PMID 33024031]; ITGA2 (BioGRID) [PMID 34079125, 37232246]; ITGA6 (BioGRID) [PMID 37232246]; ITGB1 (BioGRID) [PMID 34079125, 37232246].
RAB11A interacts with ITGB3BP (IntAct) [PMID 32814053]; ITGB5 (BioGRID) [PMID 34079125, 37232246]; ITPR2 (BioGRID) [PMID 34079125]; ITPR3 (BioGRID) [PMID 34079125]; ITSN1 (BioGRID) [PMID 34079125]; JAK3 (BioGRID) [PMID 26496610]; JPH1 (BioGRID) [PMID 34079125]; JUP (BioGRID) [PMID 34079125]; KANK2 (BioGRID) [PMID 37232246]; KARS1 (IntAct/BioGRID) [PMID 29568061]; KAT2B (BIND/BioGRID) [PMID 15604093]; KCNA5 (IntAct/BioGRID) [PMID 19706553]; KCNB2 (BioGRID) [PMID 34079125]; KCNH1 (IntAct) [PMID 22841712]; KCNH2 (BioGRID) [PMID 23589291]; KIAA1549 (BioGRID) [PMID 34079125]; KIDINS220 (IntAct/BioGRID) [PMID 26496610, 34079125]; KIF13A (BioGRID) [PMID 34079125]; KIF13B (BioGRID) [PMID 34079125]; KIF16B (BioGRID) [PMID 34079125]; KIF5B (BioGRID) [PMID 37232246]; KIRREL1 (BioGRID) [PMID 34079125, 37232246]; KLC4 (BioGRID) [PMID 34079125]; KLF15 (IntAct) [PMID 32814053]; KRAS (BioGRID) [PMID 34079125].
RAB11A interacts with KRI1 (IntAct/BioGRID) [PMID 29568061]; KRIT1 (BioGRID) [PMID 34079125]; KRR1 (IntAct/BioGRID) [PMID 29568061]; KTN1 (BioGRID) [PMID 34079125]; LAMP1 (BioGRID) [PMID 35271311]; LAMP2 (BioGRID) [PMID 34079125]; LAMP3 (BioGRID) [PMID 34079125]; LAMTOR1 (BioGRID) [PMID 34079125, 37232246]; LANCL1 (IntAct/BioGRID) [PMID 29568061]; LEMD3 (BioGRID) [PMID 34079125, 37232246]; LLGL1 (BioGRID) [PMID 34079125]; LMAN1 (BioGRID) [PMID 34079125]; LMNB1 (BioGRID) [PMID 34079125]; LMTK2 (BioGRID) [PMID 34079125]; LNPEP (BioGRID) [PMID 34079125, 37232246]; LRBA (BioGRID) [PMID 34079125, 37232246]; LRP1 (BioGRID) [PMID 34079125]; LRP2 (BioGRID) [PMID 34079125]; LRP4 (BioGRID) [PMID 34079125]; LRP6 (IntAct) [PMID 16890161]; LRP8 (BioGRID) [PMID 34079125, 37232246]; LRRC59 (BioGRID) [PMID 37232246]; LRRFIP1 (BioGRID) [PMID 37232246]; LRRK2 (BioGRID) [PMID 26355680]; LSR (BioGRID) [PMID 34079125].
RAB11A interacts with LYAR (IntAct/BioGRID) [PMID 29568061]; LYPLA2 (BioGRID) [PMID 37232246]; LZTS2 (BioGRID) [PMID 34079125]; MACO1 (BioGRID) [PMID 34079125]; MAP1LC3B (BioGRID) [PMID 31213539]; MAP3K21 (BioGRID) [PMID 34079125]; MAP4K4 (BioGRID) [PMID 34079125]; MAP4K5 (BioGRID) [PMID 34079125]; MAPT (IntAct) [PMID 35063084]; MARCHF5 (BioGRID) [PMID 34747980]; MARCKS (BioGRID) [PMID 34079125]; MARK2 (BioGRID) [PMID 34079125]; MARK3 (BioGRID) [PMID 34079125]; MARVELD2 (BioGRID) [PMID 34079125]; MAVS (BioGRID) [PMID 34079125, 37232246]; MAX (BIND) [PMID 12808131]; MBOAT7 (BioGRID) [PMID 34079125]; MCAM (BioGRID) [PMID 34079125, 37232246]; ME2 (IntAct) [PMID 17353931]; MEAK7 (BioGRID) [PMID 37232246]; MGST1 (IntAct/BioGRID) [PMID 29568061]; MICAL3 (BioGRID) [PMID 34079125]; MICALL1 (BioGRID) [PMID 34079125]; MKI67 (BioGRID) [PMID 35271311]; MME (BioGRID) [PMID 37232246].
RAB11A interacts with MON2 (BioGRID) [PMID 34079125]; MPP7 (BioGRID) [PMID 34079125]; MRC2 (BioGRID) [PMID 34079125]; MRTO4 (IntAct/BioGRID) [PMID 29568061]; MTDH (BioGRID) [PMID 37232246]; MTMR4 (BioGRID) [PMID 27432908]; MTMR6 (BioGRID) [PMID 34079125]; MUC19 (BioGRID) [PMID 37232246]; MXRA7 (BioGRID) [PMID 34079125]; MYC (BIND) [PMID 12808131]; MYH10 (BioGRID) [PMID 22939629]; MYH9 (BioGRID) [PMID 22939629]; MYO1D (BioGRID) [PMID 34079125]; MYO5A (BioGRID/HPRD) [PMID 19009530, 34079125]; MYO5B (IntAct/BioGRID/HPRD) [PMID 11495908, 17507647, 17673908, 26553929, 32296183, 34079125]; MYO5C (BioGRID) [PMID 34079125]; NAGK (BioGRID) [PMID 33961781]; NAP1L4 (BioGRID) [PMID 37232246]; NAPA (BioGRID) [PMID 35271311]; NAT10 (IntAct/BioGRID) [PMID 29568061]; NBEA (BioGRID) [PMID 34079125]; NBEAL2 (BioGRID) [PMID 34079125]; NCBP2 (IntAct/BioGRID) [PMID 29568061]; NCK1 (BioGRID) [PMID 37232246]; NDC1 (BioGRID) [PMID 34079125].
RAB11A interacts with NDRG1 (BioGRID) [PMID 34079125, 37232246]; NECTIN2 (BioGRID) [PMID 34079125, 37232246]; NECTIN3 (BioGRID) [PMID 37232246]; NEFM (BioGRID) [PMID 35271311]; NHERF1 (BioGRID) [PMID 34079125, 37232246]; NHERF2 (BioGRID) [PMID 34079125, 37232246]; NIBAN1 (BioGRID) [PMID 34079125, 37232246]; NIBAN2 (BioGRID) [PMID 34079125, 37232246]; NIFK (IntAct/BioGRID) [PMID 29568061]; NIP7 (IntAct/BioGRID) [PMID 29568061]; NIPAL3 (BioGRID) [PMID 34079125]; NISCH (BioGRID) [PMID 34079125]; NKRF (IntAct/BioGRID) [PMID 29568061]; NOL7 (BioGRID) [PMID 35271311]; NOP14 (BioGRID) [PMID 35271311]; NOP16 (IntAct/BioGRID) [PMID 29568061]; NOP53 (IntAct/BioGRID) [PMID 29568061]; NOP56 (BioGRID) [PMID 35271311]; NOTCH1 (BioGRID) [PMID 34079125]; NOTCH2 (BioGRID) [PMID 34079125, 37232246]; NR3C1 (BioGRID) [PMID 31182584]; NRP1 (BioGRID) [PMID 34709727]; NSDHL (BioGRID) [PMID 34079125]; NSUN2 (IntAct/BioGRID) [PMID 29568061]; NT5E (IntAct/BioGRID) [PMID 29568061].